Kinase: FGFR3 (fibroblast growth factor receptor 3)
Species: Homo sapiens
Database: KEA3, PhosphoSitePlus 2021 library
Content: substrates from PhosphoSitePlus

Substrates (6):
STAT1, RPS6KA3, FGFR3, CILK1, PTEN, CTNNB1
